Organism: Caenorhabditis elegans
Source: WormEnrichr library GO Biological Process AutoRIF
Set type: genes linked to the term through PubMed papers that mention both

Genes (30):
- fem-3 (Sex-determination protein fem-3)
- zmp-1 (Matrix metalloproteinase-A)
- egl-5 (Homeobox protein egl-5)
- cog-1 (Homeobox domain-containing protein)
- unc-61 (Septin;Septin-type G domain-containing protein)
- elt-7 (Transcription factor elt-7)
- nhr-67 (Nuclear hormone receptor family member nhr-67)
- nhr-113 (Nuclear Hormone Receptor family)
- dpy-7 (Cuticle collagen dpy-7)
- lin-29 (C2H2-type domain-containing protein;Zinc finger transcription factor lin-29)
- sax-7 (Fibronectin type-III domain-containing protein;Neuroglian)
- unc-52 (Basement membrane proteoglycan;Basement membrane-specific heparan sulfate proteoglycan core protein;Ig-like domain-containing protein)
- pha-4 (Defective pharyngeal development protein 4)
- cle-1 (Collagen alpha-1(XVIII) chain;Endostatin domain-containing protein;Fibronectin type-III domain-containing protein)
- vab-3 (Paired box protein 6 homolog)
- lam-3 (Laminin subunit alpha lam-3)
- dig-1 (Mesocentin)
- adt-1 (A disintegrin and metalloproteinase with thrombospondin motifs adt-1;Peptidase M12B domain-containing protein)
- pax-2 (Paired box protein 2 homolog)
- lin-12 (lin-12/Notch intracellular domain)
- tra-2 (Sex-determining transformer protein 2)
- sup-17 (Disintegrin and metalloproteinase domain-containing protein 10 homolog)
- egl-38 (Paired box protein 5 homolog)
- lag-2 (Protein lag-2)
- daf-16 (Forkhead box protein O)
- trd-1 (Tetratricopeptide repeat-containing protein trd-1)
- lin-11 (Protein lin-11)
- mig-17 (Metalloprotease mig-17)
- fbl-1 (Fibulin-1)
- mig-6 (Papilin)

Gene list: post-embryonic animal organ development (GO:0048569)
